decreased fear-related response
Mus musculus, Mouse Genome Informatics, Mammalian Phenotype annotations of single-gene genotypes

reduced emotional response related to anticipation of specific pain or danger

Identifier: MP:0003460
Synonyms: reduced fear-related response
Parent terms: is a abnormal fear-related response
Child terms with annotated genes: impaired passive avoidance behavior (35)

Genes whose perturbation gives this phenotype (14):
- Arc (activity regulated cytoskeletal-associated protein): Arc<tm1.1Kuhl>/Arc<tm1.1Kuhl> PMID:17088210
- Arx (aristaless related homeobox): Arx<tm5Kki>/Y PMID:28602636; Arx<tm4Kki>/Y PMID:28602636
- Fxr2 (FMR1 autosomal homolog 2): Fxr2<tm1Cgr>/Fxr2<tm1Cgr> PMID:11875043
- Git1 (GIT ArfGAP 1): Git1<tm1.2Rtp>/Git1<tm1.2Rtp> PMID:19383529
- Grik2 (glutamate receptor, ionotropic, kainate 2 (beta 2)): Grik2<tm1Sfh>/Grik2<tm1Sfh> PMID:15673679
- Gtf2ird1 (general transcription factor II I repeat domain-containing 1): Gtf2ird1<tm1Lro>/Gtf2ird1<tm1Lro> PMID:17680805
- Kcnt1 (potassium channel, subfamily T, member 1): Kcnt1<em1Pqt>/Kcnt1<em1Pqt> PMID:36173683
- Map2 (microtubule-associated protein 2): Map2<tm1Zhku>/Map2<tm1Zhku> PMID:12763072
- Naglu (alpha-N-acetylglucosaminidase (Sanfilippo disease IIIB)): Naglu<tm1Efn>/Naglu<tm1Efn> PMID:10588735
- Ptch1 (patched 1): Ptch1<mes>/Ptch1<mes> PMID:8830098
- Tlr3 (toll-like receptor 3): Tlr3<tm1Flv>/Tlr3<tm1Flv> PMID:20713712
- Tmem35a (transmembrane protein 35A): Tmem35a<tm1.1(KOMP)Vlcg>/Y PMID:27170659
- Trpa1 (transient receptor potential cation channel, subfamily A, member 1): Trpa1<m1Btlr>/Trpa1<m1Btlr> PMID:29795268; Trpa1<m2Btlr>/Trpa1<m2Btlr>
- Trpc5 (transient receptor potential cation channel, subfamily C, member 5): Trpc5<tm1.1Clph>/Trpc5<tm1.1Clph> PMID:19450521; Trpc5<tm1.1Clph>/Y PMID:19450521

Further genes annotated to more specific terms (34):
- Arsg (arylsulfatase G)
- Gm2a (GM2 ganglioside activator protein)
- Gabbr1 (gamma-aminobutyric acid type B receptor subunit 1)
- Plppr5 (phospholipid phosphatase related 5)
- Atp6v1b2 (ATPase, H+ transporting, lysosomal V1 subunit B2)
- Adra1b (adrenergic receptor, alpha 1b)
- Tacr3 (tachykinin receptor 3)
- Nps (neuropeptide S)
- Otc (ornithine transcarbamylase)
- Rnf180 (ring finger protein 180)
- Bex3 (brain expressed X-linked 3)
- Gabbr2 (gamma-aminobutyric acid type B receptor subunit 2)
- Bace1 (beta-site APP cleaving enzyme 1)
- Chrnb2 (cholinergic receptor nicotinic beta 2 subunit)
- Nr4a2 (nuclear receptor subfamily 4, group A, member 2)
- Sp4 (trans-acting transcription factor 4)
- Grin1 (glutamate receptor, ionotropic, NMDA1 (zeta 1))
- Htr2c (5-hydroxytryptamine (serotonin) receptor 2C)
- Thop1 (thimet oligopeptidase 1)
- Gabra1 (gamma-aminobutyric acid type A receptor subunit alpha 1)
- Esr1 (estrogen receptor 1 (alpha))
- Phf8 (PHD finger protein 8)
- Tnc (tenascin C)
- Kalrn (kalirin, RhoGEF kinase)
- Camkmt (calmodulin-lysine N-methyltransferase)
- Vrk3 (vaccinia related kinase 3)
- Fmr1 (fragile X messenger ribonucleoprotein 1)
- Rgsc1002
- Disc1 (disrupted in schizophrenia 1)
- App (amyloid beta precursor protein)
- Ryr3 (ryanodine receptor 3)
- Atp1a3 (ATPase, Na+/K+ transporting, alpha 3 polypeptide)
- Il33 (interleukin 33)
- Slc2a1 (solute carrier family 2 (facilitated glucose transporter), member 1)
